# Neurofibromatosis

Organism: Homo sapiens
Source: Enrichr library Jensen DISEASES
Set type: genes associated with a disease
Resource: http://diseases.jensenlab.org/

Genes (38):
AKT1 AP1B1 CRYBB2 DCAF1 EPB41 EVI2A EVI2B EZR G3V173 HRAS IQCJ KIAA1549 KIT LRRC37B LZTR1 MSN MTOR NF1 NF2 NFIC OMG PDGFRA PGLS PRR30 PTPN11
RASA1 RDX RET SDHAF2 SDHB SDHC SDHD SLC1A7 SMARCB1 SPRED1 TBL1XR1 TMEM127 TP53
